u1 snrnp
Homo sapiens, Harmonizome dataset COMPARTMENTS Text-mining Protein Localization Evidence Scores

A ribonucleoprotein complex that contains small nuclear RNA U1. (Gene Ontology, GO_0005685)

Set type: cellular component
Association: protein-cellular component associations from automated text-mining of biomedical literature
Measurement: association by text-mining

Genes (126):
- SNRNP70 (small nuclear ribonucleoprotein U1 subunit 70)
- SNRPA (small nuclear ribonucleoprotein polypeptide A)
- U2AF2 (U2 small nuclear RNA auxiliary factor 2)
- SRSF1 (serine and arginine rich splicing factor 1)
- DDX23 (DEAD-box helicase 23)
- HNRNPC (heterogeneous nuclear ribonucleoprotein C)
- HNRNPDL (heterogeneous nuclear ribonucleoprotein D like)
- RBM25 (RNA binding motif protein 25)
- SNRPC (small nuclear ribonucleoprotein polypeptide C)
- SRSF2 (serine and arginine rich splicing factor 2)
- TIA1 (TIA1 cytotoxic granule associated RNA binding protein)
- TRAV38-2DV8 (T cell receptor alpha variable 38-2/delta variable 8)
- HFM1 (helicase for meiosis 1)
- LUC7L3 (LUC7 like 3 pre-mRNA splicing factor)
- HNRNPA1 (heterogeneous nuclear ribonucleoprotein A1)
- RRM1 (ribonucleotide reductase catalytic subunit M1)
- FASTK (Fas activated serine/threonine kinase)
- SRSF10 (serine and arginine rich splicing factor 10)
- SRSF5 (serine and arginine rich splicing factor 5)
- RSRC1 (arginine and serine rich coiled-coil 1)
- SF1 (splicing factor 1)
- LUC7L2 (LUC7 like 2, pre-mRNA splicing factor)
- SRSF4 (serine and arginine rich splicing factor 4)
- PTBP1 (polypyrimidine tract binding protein 1)
- CPSF1 (cleavage and polyadenylation specific factor 1)
- RRM2 (ribonucleotide reductase regulatory subunit M2)
- GIMAP7 (GTPase, IMAP family member 7)
- PNN (pinin, desmosome associated protein)
- TRA2B (transformer 2 beta homolog)
- HMGA1 (high mobility group AT-hook 1)
- DDX47 (DEAD-box helicase 47)
- LUC7L (LUC7 like)
- RPL30 (ribosomal protein L30)
- TIAL1 (TIA1 cytotoxic granule associated RNA binding protein like 1)
- CHRNA1 (cholinergic receptor nicotinic alpha 1 subunit)
- CPSF3 (cleavage and polyadenylation specific factor 3)
- SFPQ (splicing factor proline and glutamine rich)
- CLK1 (CDC like kinase 1)
- HNRNPLL (heterogeneous nuclear ribonucleoprotein L like)
- NCBP2 (nuclear cap binding protein subunit 2)
- PRPF8 (pre-mRNA processing factor 8)
- RNASEH2A (ribonuclease H2 subunit A)
- PSEN2 (presenilin 2)
- SNRPD1 (small nuclear ribonucleoprotein D1 polypeptide)
- RBM23 (RNA binding motif protein 23)
- DHX8 (DEAH-box helicase 8)
- LAMTOR2 (late endosomal/lysosomal adaptor, MAPK and MTOR activator 2)
- HNRNPL (heterogeneous nuclear ribonucleoprotein L)
- CRNKL1 (crooked neck pre-mRNA splicing factor 1)
- HEBP2 (heme binding protein 2)
- PRPF40A (pre-mRNA processing factor 40A)
- FGFR2 (fibroblast growth factor receptor 2)
- SNRNP200 (small nuclear ribonucleoprotein U5 subunit 200)
- DDX17 (DEAD-box helicase 17)
- DDX19B (DEAD-box helicase 19B)
- SRRM2 (serine/arginine repetitive matrix 2)
- PRPF19 (pre-mRNA processing factor 19)
- SRPK2 (SRSF protein kinase 2)
- SNRPG (small nuclear ribonucleoprotein polypeptide G)
- PNISR (PNN interacting serine and arginine rich protein)
- CD2BP2 (CD2 cytoplasmic tail binding protein 2)
- HNRNPF (heterogeneous nuclear ribonucleoprotein F)
- MAGEA4 (MAGE family member A4)
- SNRPD2 (small nuclear ribonucleoprotein D2 polypeptide)
- RO60 (Ro60, Y RNA binding protein)
- KCNK6 (potassium two pore domain channel subfamily K member 6)
- CSTF3 (cleavage stimulation factor subunit 3)
- SKAP2 (src kinase associated phosphoprotein 2)
- RBFOX1 (RNA binding fox-1 homolog 1)
- HNRNPH1 (heterogeneous nuclear ribonucleoprotein H1)
- SRSF9 (serine and arginine rich splicing factor 9)
- RPS20 (ribosomal protein S20)
- SRRM1 (serine and arginine repetitive matrix 1)
- SF3A1 (splicing factor 3a subunit 1)
- RBM14 (RNA binding motif protein 14)
- CPSF6 (cleavage and polyadenylation specific factor 6)
- RBM4 (RNA binding motif protein 4)
- SLU7 (spliceosome associated SLU7)
- TAF15 (TATA-box binding protein associated factor 15)
- CHRNE (cholinergic receptor nicotinic epsilon subunit)
- EFTUD2 (elongation factor Tu GTP binding domain containing 2)
- NF1 (neurofibromin 1)
- SMN1 (survival of motor neuron 1, telomeric)
- SP6 (Sp6 transcription factor)
- SF3A2 (splicing factor 3a subunit 2)
- ACYP2 (acylphosphatase 2)
- ACYP1 (acylphosphatase 1)
- VEZF1 (vascular endothelial zinc finger 1)
- TOP1 (DNA topoisomerase I)
- MORF4 (mortality factor 4 (pseudogene))
- IGHV3-30 (immunoglobulin heavy variable 3-30)
- GPR162 (G protein-coupled receptor 162)
- RPS13 (ribosomal protein S13)
- SRPK1 (SRSF protein kinase 1)
- RNPS1 (RNA binding protein with serine rich domain 1)
- CENPB (centromere protein B)
- GLB1 (galactosidase beta 1)
- TRIM21 (tripartite motif containing 21)
- SMN2 (survival of motor neuron 2, centromeric)
- FUS (FUS DNA/RNA binding protein)
- EWSR1 (EWS RNA binding protein 1)
- CELF1 (CUGBP Elav-like family member 1)
- GH2 (growth hormone 2)
- SSPN (sarcospan)
- ATM (ATM serine/threonine kinase)
- DDX5 (DEAD-box helicase 5)
- GTF3A (general transcription factor IIIA)
- TCIRG1 (T cell immune regulator 1, ATPase H+ transporting V0 subunit a3)
- MSL2 (MSL complex subunit 2)
- PEX2 (peroxisomal biogenesis factor 2)
- TLR7 (toll like receptor 7)
- DHRS2 (dehydrogenase/reductase 2)
- PEX1 (peroxisomal biogenesis factor 1)
- IRF2 (interferon regulatory factor 2)
- KCNH2 (potassium voltage-gated channel subfamily H member 2)
- PCDH15 (protocadherin related 15)
- FLI1 (Fli-1 proto-oncogene, ETS transcription factor)
- USP7 (ubiquitin specific peptidase 7)
- TSHB (thyroid stimulating hormone subunit beta)
- RNF8 (ring finger protein 8)
- RAB10 (RAB10, member RAS oncogene family)
- KRT15 (keratin 15)
- RPL32 (ribosomal protein L32)
- BIN1 (bridging integrator 1)
- LGALS3 (galectin 3)
- CBS (cystathionine beta-synthase)
